L-threonylcarbamoyladenylate synthase activity
Bos taurus, Gene Ontology annotations

Catalysis of the reaction: L-threonine + hydrogencarbonate + ATP = L-threonylcarbamoyladenylate + diphosphate + H2O.

Identifier: GO:0061710
Parent terms: is a nucleotidyltransferase activity
Aspect: molecular function
Evidence codes: IBA biological aspect of ancestor; IEA electronic annotation; ISS sequence or structural similarity

Genes annotated directly (1):
- YRDC (yrdC N6-threonylcarbamoyltransferase domain containing): enables, IEA; ISS; IBA
